Set: tRNA processing (GO:0008033)
Species: Drosophila melanogaster
Database: FlyEnrichr library GO Biological Process 2018
Set type: genes annotated to a Gene Ontology biological process

Genes (25):
- Adat1 (Adenosine deaminase, tRNA-specific 1)
- AlaRS (Alanyl-tRNA synthetase)
- AlaRS-m (Alanyl-tRNA synthetase, mitochondrial)
- Archease (archease)
- cbc (crowded by cid)
- CG15014 (uncharacterized protein)
- CG31381 (uncharacterized protein)
- CG4045 (uncharacterized protein)
- CG4611 (uncharacterized protein)
- CG5292 (uncharacterized protein)
- mldr (mulder)
- PheRS-m (Phenylalanyl-tRNA synthetase, mitochondrial)
- Pop1 (POP1 ribonuclease P/MRP subunit)
- Pop4 (POP4 ribonuclease P/MRP subunit)
- Pop5 (POP5 ribonuclease P/MRP subunit)
- Rpp14a (Ribonuclease P/MRP subunit p14 a)
- Rpp14b (Ribonuclease P/MRP subunit p14 b)
- Rpp20 (Ribonuclease P protein subunit p20)
- Rpp21 (Ribonuclease P/MRP subunit p21)
- Rpp25 (Ribonuclease P/MRP subunit p25)
- Rpp30 (RNaseP protein p30)
- rswl (roswell)
- scu (scully)
- Suv3 (Suv3 helicase)
- THG (tRNA-histidine guanylyltransferase)
